Gene list: Macropinosome
Species: Homo sapiens
Database: Enrichr library Jensen COMPARTMENTS
Set type: proteins located in a subcellular compartment
Resource: http://compartments.jensenlab.org/

Genes (94):
- ABI1 (abl interactor 1)
- ACTN4 (actinin alpha 4)
- AKAP9 (A-kinase anchoring protein 9)
- AKT1 (AKT serine/threonine kinase 1)
- AKTIP (AKT interacting protein)
- ALS2 (alsin Rho guanine nucleotide exchange factor ALS2)
- ANXA2 (annexin A2)
- ANXA7 (annexin A7)
- APOE (apolipoprotein E)
- ARF3 (ARF GTPase 3)
- ARF6 (ARF GTPase 6)
- ATG13 (autophagy related 13)
- ATP6V1B1 (ATPase H+ transporting V1 subunit B1)
- ATP6V1B2 (ATPase H+ transporting V1 subunit B2)
- BAD (BCL2 associated agonist of cell death)
- BMERB1 (bMERB domain containing 1)
- CARMIL1 (capping protein regulator and myosin 1 linker 1)
- CARMIL2 (capping protein regulator and myosin 1 linker 2)
- CARMIL3 (capping protein regulator and myosin 1 linker 3)
- CBL (Cbl proto-oncogene)
- CDC42 (cell division cycle 42)
- CDH2 (cadherin 2)
- CHMP5 (charged multivesicular body protein 5)
- CHMP6 (charged multivesicular body protein 6)
- CIB1 (calcium and integrin binding 1)
- CSF1 (colony stimulating factor 1)
- CSF1R (colony stimulating factor 1 receptor)
- CTBP1 (C-terminal binding protein 1)
- CTSL (cathepsin L)
- DGKZ (diacylglycerol kinase zeta)
- EBP (EBP cholestenol delta-isomerase)
- EEA1 (early endosome antigen 1)
- EFNA2 (ephrin A2)
- EGF (epidermal growth factor)
- FCGR1A (Fc gamma receptor Ia)
- HRAS (HRas proto-oncogene, GTPase)
- HSA-MIR-92A-3P
- LAMP1 (lysosome associated membrane protein 1)
- LGALS8 (galectin 8)
- LMOD1 (leiomodin 1)
- MINPP1 (multiple inositol-polyphosphate phosphatase 1)
- MYO1A (myosin IA)
- MYO1B (myosin IB)
- MYO1E (myosin IE)
- OCRL (OCRL inositol polyphosphate-5-phosphatase)
- OTP (orthopedia homeobox)
- PAK1 (p21 (RAC1) activated kinase 1)
- PI3 (peptidase inhibitor 3)
- PIKFYVE (phosphoinositide kinase, FYVE-type zinc finger containing)
- PLCD1 (phospholipase C delta 1)
- PLEK (pleckstrin)
- PLEKHA1 (pleckstrin homology domain containing A1)
- PSD (pleckstrin and Sec7 domain containing)
- PTEN (phosphatase and tensin homolog)
- PTPN21 (protein tyrosine phosphatase non-receptor type 21)
- RAB11A (RAB11A, member RAS oncogene family)
- RAB20 (RAB20, member RAS oncogene family)
- RAB21 (RAB21, member RAS oncogene family)
- RAB22A (RAB22A, member RAS oncogene family)
- RAB34 (RAB34, member RAS oncogene family)
- RAB35 (RAB35, member RAS oncogene family)
- RAB5A (RAB5A, member RAS oncogene family)
- RAB7A (RAB7A, member RAS oncogene family)
- RAC1 (Rac family small GTPase 1)
- RB1CC1 (RB1 inducible coiled-coil 1)
- RHOG (ras homolog family member G)
- SCARB2 (scavenger receptor class B member 2)
- SERPINE2 (serpin family E member 2)
- SLC11A1 (solute carrier family 11 member 1)
- SLC11A2 (solute carrier family 11 member 2)
- SLC34A1 (solute carrier family 34 member 1)
- SLC5A5 (solute carrier family 5 member 5)
- SNX1 (sorting nexin 1)
- SNX18 (sorting nexin 18)
- SNX3 (sorting nexin 3)
- SNX33 (sorting nexin 33)
- SNX5 (sorting nexin 5)
- SNX9 (sorting nexin 9)
- SRC (SRC proto-oncogene, non-receptor tyrosine kinase)
- SWAP70 (switching B cell complex subunit SWAP70)
- SYTL1 (synaptotagmin like 1)
- TF (transferrin)
- TFRC (transferrin receptor)
- TIAM1 (TIAM Rac1 associated GEF 1)
- TLN1 (talin 1)
- TMC6 (transmembrane channel like 6)
- VAMP8 (vesicle associated membrane protein 8)
- VPS26A (VPS26 retromer complex component A)
- VPS36 (vacuolar protein sorting 36 homolog)
- WAS (WASP actin nucleation promoting factor)
- WASF2 (WASP family member 2)
- WASHC2C (WASH complex subunit 2C)
- WDR1 (WD repeat domain 1)
- XK (X-linked Kx blood group antigen, Kell and VPS13A binding protein)
